# ABprpappaa

Organism: Caenorhabditis elegans
Source: WormBase anatomy annotations

embryonic cell

Genes expressed here (5):
- egl-18 (Putative transcription factor egl-18): WBPaper00004833
- elt-6 (Transcription factor elt-6): WBPaper00004833
- hcp-3 (Histone H3-like centromeric protein hcp-3): uncertain, WBPaper00005281
- nhr-2 (Nuclear hormone receptor family member nhr-2): WBPaper00040986 | uncertain, WBPaper00002779
- ten-1 (EGF-like domain-containing protein;Teneurin-1;Tox-GHH domain-containing protein): WBPaper00025239

Genes expressed here: WBPaper00040986 (8):
attf-4, ceh-21, eef-1A.1, cdc-5L, myrf-2, egl-27, F21D5.9, ceh-41

Identifier: WBbt:0006355
Parent terms: is a embryonic cell
